Positive Regulation of Glycoprotein Metabolic Process (GO:1903020)
Homo sapiens, Enrichr library GO Biological Process 2026

Set type: genes annotated to a Gene Ontology biological process
Resource: http://www.geneontology.org/

Genes (9):
CCL19 CCL21 CHP1 IGF1 IL33 PLCB1 RAB1A RAB1B RAMP1
